# insulin-like growth factor II binding

Organism: Canis lupus familiaris
Source: Gene Ontology annotations
Aspect: molecular function
Evidence codes: IBA biological aspect of ancestor; IEA electronic annotation

Binding to insulin-like growth factor II.

Genes annotated directly (1):
- IGFBP5 (insulin like growth factor binding protein 5): enables, IEA

Genes annotated directly: enables, IBA; IEA (4):
- IGFBP2 (insulin like growth factor binding protein 2)
- IGFBP3 (insulin like growth factor binding protein 3)
- IGFBP4 (insulin like growth factor binding protein 4)
- IGFBP6 (insulin like growth factor binding protein 6)

Identifier: GO:0031995
Synonyms: IGF-II binding
Parent terms: is a insulin-like growth factor binding
